sphingomyelin catabolic process
Gallus gallus, Gene Ontology annotations

The chemical reactions and pathways resulting in the breakdown of sphingomyelin, N-acyl-4-sphingenyl-1-O-phosphorylcholine.

Identifier: GO:0006685
Synonyms: sphingomyelin breakdown; sphingomyelin catabolism; sphingomyelin degradation
Parent terms: is a sphingomyelin metabolic process; is a phospholipid catabolic process; is a sphingolipid catabolic process
Aspect: biological process
Evidence codes: IBA biological aspect of ancestor; IEA electronic annotation

Genes annotated directly (2):
- SMPD1 (sphingomyelin phosphodiesterase 1): involved in, IBA; IEA
- SMPD4 (sphingomyelin phosphodiesterase 4): involved in, IBA; IEA

Genes annotated directly: involved in, IEA (4):
- SMPD3 (sphingomyelin phosphodiesterase 3)
- SMPDL3B (sphingomyelin phosphodiesterase acid like 3B)
- ASAH1 (N-acylsphingosine amidohydrolase (acid ceramidase) 1)
- SMPD2 (sphingomyelin phosphodiesterase 2)
